Organism: Homo sapiens
Source: TransmiR v3, literature

Activated microRNAs (1):
- hsa-mir-200c: feedback loop; PMID 22100809

Transcription factor: NR5A2 (nuclear receptor subfamily 5 group A member 2)
